Term: endothelium
Species: Homo sapiens
Database: TISSUES (Jensen lab), knowledge channel; confidence from 1 to 5
Description: An epithelium of mesodermal origin composed of a single layer of thin flattened cells that lines internal body cavities.
Identifier: BTO:0000393
Parent terms: is a epithelium
Child terms with annotated genes: endothelial cell (115); umbilical vein endothelium (47); vascular endothelium (92); lung endothelium (2)
Aspect: BrendaTissueOBO

Genes annotated directly: confidence 4, UniProtKB-RC (145):
- ABI1 (abl interactor 1)
- ACE (angiotensin I converting enzyme)
- ADAMTS1 (ADAM metallopeptidase with thrombospondin type 1 motif 1)
- ADD2 (adducin 2)
- AEBP1 (AE binding protein 1)
- AKAP12 (A-kinase anchoring protein 12)
- ANGPT2 (angiopoietin 2)
- ANGPTL4 (angiopoietin like 4)
- ANTXR2 (ANTXR cell adhesion molecule 2)
- ANXA2 (annexin A2)
- APBB2 (amyloid beta precursor protein binding family B member 2)
- APOL2 (apolipoprotein L2)
- APOL3 (apolipoprotein L3)
- ARL1 (ARF like GTPase 1)
- ARL4A (ARF like GTPase 4A)
- ARNT (aryl hydrocarbon receptor nuclear translocator)
- ATG9A (autophagy related 9A)
- ATP7A (ATPase copper transporting alpha)
- ATRIP (ATR interacting protein)
- BMAL2 (basic helix-loop-helix ARNT like 2)
- CCL23 (C-C motif chemokine ligand 23)
- CCN2 (cellular communication network factor 2)
- CD109 (CD109 molecule)
- CDC5L (cell division cycle 5 like)
- CDCA8 (cell division cycle associated 8)
- CDH5 (cadherin 5)
- CFLAR (CASP8 and FADD like apoptosis regulator)
- CHST1 (carbohydrate sulfotransferase 1)
- CHST2 (carbohydrate sulfotransferase 2)
- CLCN2 (chloride voltage-gated channel 2)
- CLCN3 (Cl-/H+ antiporter 3)
- CLCN5 (Cl-/H+ antiporter 5)
- CLCN6 (Cl-/H+ antiporter 6)
- COX7A2 (cytochrome c oxidase subunit 7A2)
- CSGALNACT2 (chondroitin sulfate N-acetylgalactosaminyltransferase 2)
- CXCR3 (C-X-C motif chemokine receptor 3)
- DGKE (diacylglycerol kinase epsilon)
- DGKZ (diacylglycerol kinase zeta)
- DNAJB6 (DnaJ heat shock protein family (Hsp40) member B6)
- DNAJC13 (DnaJ heat shock protein family (Hsp40) member C13)
- DOCK5 (dedicator of cytokinesis 5)
- ECE1 (endothelin converting enzyme 1)
- ECSCR (endothelial cell surface expressed chemotaxis and apoptosis regulator)
- EIF3M (eukaryotic translation initiation factor 3 subunit M)
- EMCN (endomucin)
- ERN1 (endoplasmic reticulum to nucleus signaling 1)
- ESM1 (endothelial cell specific molecule 1)
- FADD (Fas associated via death domain)
- FBN2 (fibrillin 2)
- FBXO9 (F-box protein 9)
- FGD6 (FYVE, RhoGEF and PH domain containing 6)
- FIBP (FGF1 intracellular binding protein)
- FKBP5 (FKBP prolyl isomerase 5)
- FLNB (filamin B)
- FN1 (fibronectin 1)
- FOCAD (focadhesin)
- FOSL1 (FOS like 1, AP-1 transcription factor subunit)
- FOSL2 (FOS like 2, AP-1 transcription factor subunit)
- GATA2 (GATA binding protein 2)
- GNPDA2 (glucosamine-6-phosphate deaminase 2)
- GNS (glucosamine (N-acetyl)-6-sulfatase)
- GP1BA (glycoprotein Ib platelet subunit alpha)
- HERC6 (HECT and RLD domain containing E3 ubiquitin protein ligase family member 6)
- HERPUD1 (homocysteine inducible ER protein with ubiquitin like domain 1)
- HHIP (hedgehog interacting protein)
- ICAM2 (intercellular adhesion molecule 2)
- IDS (iduronate 2-sulfatase)
- IFITM3 (interferon induced transmembrane protein 3)
- IL33 (interleukin 33)
- IRAK2 (interleukin 1 receptor associated kinase 2)
- ITGA2 (integrin subunit alpha 2)
- ITGAV (integrin subunit alpha V)
- JAG1 (jagged canonical Notch ligand 1)
- JAM2 (junctional adhesion molecule 2)
- KCNIP2 (potassium voltage-gated channel interacting protein 2)
- KIF20A (kinesin family member 20A)
- LAMC1 (laminin subunit gamma 1)
- LIPG (lipase G, endothelial type)
- MCAM (melanoma cell adhesion molecule)
- MED6 (mediator complex subunit 6)
- MMRN1 (multimerin 1)
- MYLK (myosin light chain kinase)
- NDOR1 (NADPH dependent diflavin oxidoreductase 1)
- NDRG1 (N-myc downstream regulated 1)
- NDST1 (N-deacetylase and N-sulfotransferase 1)
- NOD1 (nucleotide binding oligomerization domain containing 1)
- NOTCH1 (notch receptor 1)
- OTOGL (otogelin like)
- P4HA3 (prolyl 4-hydroxylase subunit alpha 3)
- PDE4D (phosphodiesterase 4D)
- PDSS1 (decaprenyl diphosphate synthase subunit 1)
- PHLDB2 (pleckstrin homology like domain family B member 2)
- PLOD2 (procollagen-lysine,2-oxoglutarate 5-dioxygenase 2)
- PLTP (phospholipid transfer protein)
- PLXDC1 (plexin domain containing 1)
- POGLUT2 (protein O-glucosyltransferase 2)
- POLI (DNA polymerase iota)
- PPP3CC (protein phosphatase 3 catalytic subunit gamma)
- PROCR (protein C receptor)
- PTGS2 (prostaglandin-endoperoxide synthase 2)
- PTPRG (protein tyrosine phosphatase receptor type G)
- PTX3 (pentraxin 3)
- RANBP1 (RAN binding protein 1)
- RASD2 (RASD family member 2)
- RIPK1 (receptor interacting serine/threonine kinase 1)
- RIPK2 (receptor interacting serine/threonine kinase 2)
- RIPK3 (receptor interacting serine/threonine kinase 3)
- RORA (RAR related orphan receptor A)
- RPA1 (replication protein A1)
- RPL5 (ribosomal protein L5)
- S1PR1 (sphingosine-1-phosphate receptor 1)
- SAMD9 (sterile alpha motif domain containing 9)
- SCARF1 (scavenger receptor class F member 1)
- SCD5 (stearoyl-CoA desaturase 5)
- SCFD2 (sec1 family domain containing 2)
- SECISBP2L (SECIS binding protein 2 like)
- SELE (selectin E)
- SKIL (SKI like proto-oncogene)
- SLC13A4 (solute carrier family 13 member 4)
- SMAD7 (SMAD family member 7)
- SNN (stannin)
- STYX (serine/threonine/tyrosine interacting protein)
- TACC2 (transforming acidic coiled-coil containing protein 2)
- TBXA2R (thromboxane A2 receptor)
- TCERG1 (transcription elongation regulator 1)
- TGM2 (transglutaminase 2)
- THBS1 (thrombospondin 1)
- TMEM204 (transmembrane protein 204)
- TNFAIP1 (TNF alpha induced protein 1)
- TNFAIP2 (TNF alpha induced protein 2)
- TNFRSF25 (TNF receptor superfamily member 25)
- TRPV4 (transient receptor potential cation channel subfamily V member 4)
- TSC2 (TSC complex subunit 2)
- TXNDC17 (thioredoxin domain containing 17)
- UBAC1 (UBA domain containing 1)
- VCAM1 (vascular cell adhesion molecule 1)
- VCL (vinculin)
- VWF (von Willebrand factor)
- WDR26 (WD repeat domain 26)
- WWC2 (WW and C2 domain containing 2)
- ZNF211 (zinc finger protein 211)
- ZNF419 (zinc finger protein 419)
- ZNF580 (zinc finger protein 580)
- ZNF71 (zinc finger protein 71)
- ZRANB1 (zinc finger RANBP2-type containing 1)
